Organism: Schizosaccharomyces pombe
Source: PomBase single-locus phenotype annotations

Genes whose perturbation gives this phenotype (1):
- vba2 (vacuolar amino acid uptake transporter): vba2delta (deletion, cell growth assay) PMID:24018691

Phenotype: resistance to 4-nitroquinoline N-oxide
An increased chemical resistance phenotype observed in the vegetative growth phase of the life cycle in which cells grow in the presence of a higher concentration of 4-nitroquinoline N-oxide than normal.
Identifier: FYPO:0002758
Synonyms: resistance to 4-nitroquinoline N-oxide during vegetative growth; resistance to 4-NQO; resistance to 4NQO; resistant to 4-nitroquinoline N-oxide
Parent terms: is a increased resistance to chemical during vegetative growth
